Organism: Rattus norvegicus
Source: Gene Ontology annotations
Aspect: biological process
Evidence codes: IEA electronic annotation; ISO sequence orthology; ISS sequence or structural similarity

Genes annotated directly (2):
- Arl6ip1 (ARL6 interacting reticulophagy regulator 1): involved in, ISO
- Tmem33 (transmembrane protein 33): involved in, ISS; IEA; ISO

Further genes annotated to more specific terms (3):
Rab3gap2 Rab3gap1 Lnpk

GO term: regulation of endoplasmic reticulum tubular network organization
Any process that modulates the frequency, rate or extent of endoplasmic reticulum tubular network organization.
Identifier: GO:1903371
Synonyms: regulation of endoplasmic reticulum tubular network organisation; regulation of ER tubular network organisation; regulation of ER tubular network organization
Parent terms: is a regulation of organelle organization
Regulates: regulates endoplasmic reticulum tubular network organization
Child terms with annotated genes: positive regulation of endoplasmic reticulum tubular network organization (3)
